# Periodontal Infection

Organism: Homo sapiens
Source: Harmonizome dataset DisGeNET Gene-Disease Associations
Set type: disease
Association: gene-disease associations curated from genetic association studies
Measurement: genetic association by data aggregation from genome-wide association and other genetic association studies

Genes (17):
CD14, CD274, CRP, DEFB103A, DEFB103B, F2RL1, FCGR2B, FGB, HMGB1, HTRA1, IFNG, IL1B, IL6, MBL2, NR1I2, SLC52A1, TNFSF11

Link: https://www.disgenet.org/browser/0/1/0/C0747479
